Gene set: Glycosylphosphatidylinositol Biosynthesis Defect
Species: Homo sapiens
Database: Harmonizome dataset DisGeNET Gene-Disease Associations
Link: https://www.disgenet.org/browser/0/1/0/C4014958
Set type: disease
Association: gene-disease associations curated from genetic association studies
Measurement: genetic association by data aggregation from genome-wide association and other genetic association studies

Genes (7):
- PIGS (phosphatidylinositol glycan anchor biosynthesis class S)
- PIGW (phosphatidylinositol glycan anchor biosynthesis class W)
- GPAA1 (glycosylphosphatidylinositol anchor attachment 1)
- MYO19 (myosin XIX)
- C1orf105 (chromosome 1 open reading frame 105)
- PIGH (phosphatidylinositol glycan anchor biosynthesis class H)
- PIGC (phosphatidylinositol glycan anchor biosynthesis class C)
